Cell type: Satellite glial cell, Superior cervical ganglion
Species: Mus musculus
Database: CellMarker 2.0
Papers: Single-cell transcriptomics identifies Gadd45b as a regulator of herpesvirus-reactivating neurons. EMBO reports 2021 (PMID 34842321)
Tissue: Superior cervical ganglion
Condition: normal

Marker genes (2):
- Aif1 (allograft inflammatory factor 1): experiment (PMID 34842321)
- Cd68 (CD68 antigen): experiment (PMID 34842321)
